Organism: Homo sapiens
Source: TFLink, small- and large-scale evidence

Targets (2):
DMPK, NCOR2

Transcription factor: SPEN (spen family transcriptional repressor)
